Organism: Homo sapiens
Source: Harmonizome dataset CTD Gene-Disease Associations
Set type: disease
Association: gene-disease associations by manual literature curation
Measurement: association by literature curation

Genes (12):
MTHFR, TGFBR2, HSP90AA1, FCGRT, RPL13A, CXCR3, RPL7, CNN1, H3-3B, EFEMP1, MIR21, ID4

Gene set: Microsatellite Instability
Link: http://ctdbase.org/detail.go?type=disease&acc=MESH:D053842
